antiporter activity
Arabidopsis thaliana, Gene Ontology annotations

Enables the active transport of a solute across a membrane by a mechanism whereby two or more species are transported in opposite directions in a tightly coupled process not directly linked to a form of energy other than chemiosmotic energy. The reaction is: solute A(out) + solute B(in) = solute A(in) + solute B(out).

Identifier: GO:0015297
Synonyms: countertransporter activity; exchange transporter activity; solute:solute antiporter activity
Parent terms: is a secondary active transmembrane transporter activity
Child terms with annotated genes: solute:inorganic anion antiporter activity (12); succinate:fumarate antiporter activity (1); ATP:ADP antiporter activity (8); metal cation:monoatomic cation antiporter activity (30); polyspecific organic cation:proton antiporter activity (1)
Aspect: molecular function
Evidence codes: IBA biological aspect of ancestor; IDA direct assay; IEA electronic annotation

Genes annotated directly (13):
- AT1G06890 (nodulin MtN21 /EamA-like transporter family protein): enables, IDA PMID:25804536; IBA
- AT5G42420 (Nucleotide-sugar transporter family protein): enables, IDA PMID:25053812; IBA
- NST-K1 (nucleotide sugar transporter-KT 1): enables, IDA PMID:16831428; IDA PMID:25053812; IBA
- CXIP1 (CAX interacting protein 1): enables, IDA PMID:12480930
- NHD2 (Na+/H+ antiporter 2): enables, IEA; IBA
- AT2G30460 (Nucleotide/sugar transporter family protein): enables, IDA PMID:25804536; IBA
- NHD1 (sodium:hydrogen antiporter 1): enables, IDA PMID:24617758; IEA; IBA
- AT1G21070 (Nucleotide-sugar transporter family protein): enables, IDA PMID:25053812; IBA
- AT4G09810 (Nucleotide-sugar transporter family protein): enables, IDA PMID:25053812; IBA
- GONST4 (golgi nucleotide sugar transporter 4): enables, IDA PMID:27381418; IBA
- AT2G28315 (Nucleotide/sugar transporter family protein): enables, IDA PMID:25804536; IBA
- AT1G34020 (Nucleotide-sugar transporter family protein): enables, IDA PMID:25053812; IBA
- AT1G76670 (Nucleotide-sugar transporter family protein): enables, IDA PMID:25053812; IBA

Genes annotated directly: enables, IEA (99):
KEA3, AT2G04066, AT5G17700, AT2G38330, CHX9, AT1G73700, AT1G33100, AT1G66780, AT5G49130, RSH2, CHX24, ATCHX8, AT5G44050, AT2G04080, CHX21, ATCHX13, NHX6, KEA5, AT1G64820, CHX20, AT1G33080, NHX1, NHX5, AT1G15180, CHX2,
DTX1, KEA2, AT3G03620, AT1G33110, AT5G38030, AT3G23550, AT5G65380, AT4G23030, CHX18, ZF14, NHX3, DTX35, KEA6, CHX16, ADS1, AT3G26590, NHX4, AT1G11670, AT1G15150, AT1G47530, AT2G04090, AT2G04070, TT12, CHX14, AT1G66760,
AT4G21903, CHX15, AT5G52050, AT4G22790, AT4G21910, CHX3, ATCHX7, AT1G71140, AT4G00350, CHX12, AT1G33090, CHX6A, CHX23, CHX6B, AT2G04050, EDS5, KEA4, CHX17, AT3G21690, ATCHX5, AT5G19700, NHX8, AT1G15170, AT4G38380, AT1G15160,
AT2G04100, AT2G38510, AT1G61890, AT1G23300, AT5G10420, ALF5, AT1G51340, chx28, CHX10, AT5G52450, CHX19, AT2G21340, AT2G34360, CHX4, CHX27, CHX26, ATCHX1, FRD3, CHX11, KEA1, AT1G71870, CHX25, NHX2, SOS1

Genes annotated directly: enables, IBA (29):
- APE2 (Glucose-6-phosphate/phosphate translocator-like protein)
- AT5G17630 (Nucleotide/sugar transporter family protein)
- AT3G14410 (Nucleotide/sugar transporter family protein)
- AT1G06470 (Nucleotide/sugar transporter family protein)
- AT5G05820 (Nucleotide-sugar transporter family protein)
- AT5G55950 (Nucleotide/sugar transporter family protein)
- AT5G57100 (Nucleotide/sugar transporter family protein)
- AT4G32272 (Nucleotide/sugar transporter family protein)
- AT5G11230 (Nucleotide-sugar transporter family protein)
- AT1G48230 (nodulin MtN21 /EamA-like transporter family protein)
- GONST3 (golgi nucleotide sugar transporter 3)
- GONST2 (golgi nucleotide sugar transporter 2)
- AT2G25520 (Drug/metabolite transporter superfamily protein)
- GONST5 (golgi nucleotide sugar transporter 5)
- AT4G03950 (Nucleotide/sugar transporter family protein)
- AT4G32390 (Nucleotide-sugar transporter family protein)
- AT1G12500 (Nucleotide-sugar transporter family protein)
- GPT1 (glucose 6-phosphate/phosphate translocator 1)
- AT5G25400 (Nucleotide-sugar transporter family protein)
- UTr7 (UDP-N-acetylglucosamine (UAA) transporter family)
- AT3G11320 (Nucleotide-sugar transporter family protein)
- GPT2 (glucose-6-phosphate/phosphate translocator 2)
- GONST1 (golgi nucleotide sugar transporter 1)
- AT3G10290 (Nucleotide-sugar transporter family protein)
- AT1G53660 (nodulin MtN21 /EamA-like transporter family protein)
- AT2G14695 (UDP-N-acetylglucosamine/UDP-glucose/GDP-mannose transporter)
- AT5G04160 (Nucleotide-sugar transporter family protein)
- AT1G77610 (EamA-like transporter family protein)
- AT3G17430 (Nucleotide-sugar transporter family protein)

Further genes annotated to more specific terms (37):
- CAX4 (cation exchanger 4)
- AT4G31040 (CemA-like proton extrusion protein-like protein)
- G3Pp5 (Major facilitator superfamily protein)
- AAC1 (ADP/ATP carrier 1)
- AT3G06450 (HCO3- transporter family)
- AT3G62270 (HCO3- transporter family)
- ER-ANT1 (endoplasmic reticulum-adenine nucleotide transporter 1)
- ATNTT2 (TLC ATP/ADP transporter)
- AT2G34020 (Calcium-binding EF-hand family protein)
- BOR1 (HCO3- transporter family)
- ZIF1 (zinc induced facilitator 1)
- CUE1 (Glucose-6-phosphate/phosphate translocator-like protein)
- CAX5 (cation exchanger 5)
- MTP11 (Cation efflux family protein)
- ZIFL1 (zinc induced facilitator-like 1)
- AT4G32510 (HCO3- transporter family)
- G3Pp4 (Major facilitator superfamily protein)
- AT1G29020 (Calcium-binding EF-hand family protein)
- AAC2 (ADP/ATP carrier 2)
- PPT2 (phosphoenolpyruvate (pep)/phosphate translocator 2)
- BOR4 (HCO3- transporter family)
- AT2G34030 (Calcium-binding EF-hand family protein)
- CAX3 (cation exchanger 3)
- CAX2 (cation exchanger 2)
- AT5G05310 (TLC ATP/ADP transporter)
- CAX6 (vacuolar cation/proton exchanger)
- BOR5 (HCO3- transporter family)
- NRT1.5 (nitrate transporter 1.5)
- NTT1 (nucleotide transporter 1)
- AT5G25430 (HCO3- transporter family)
- cemA (envelope membrane protein)
- PM-ANT (Mitochondrial substrate carrier family protein)
- AAC3 (ADP/ATP carrier 3)
- CAX1 (cation exchanger 1)
- AT1G53210 (sodium/calcium exchanger family protein / calcium-binding EF hand family protein)
- mSFC1 (Mitochondrial substrate carrier family protein)
- G3Pp3 (Major facilitator superfamily protein)
